Organism: Homo sapiens
Source: miEAA, miRWalk GO mature

microRNAs (25):
- hsa-miR-98-5p
- hsa-miR-93-3p
- hsa-miR-193b-3p
- hsa-miR-215-5p
- hsa-miR-192-5p
- hsa-miR-17-3p
- hsa-miR-26b-5p
- hsa-miR-744-5p
- hsa-miR-877-5p
- hsa-miR-324-5p
- hsa-miR-425-5p
- hsa-miR-30c-5p
- hsa-miR-125b-5p
- hsa-miR-484
- hsa-miR-132-3p
- hsa-miR-15b-5p
- hsa-miR-96-5p
- hsa-let-7a-5p
- hsa-let-7b-5p
- hsa-miR-124-3p
- hsa-miR-335-5p
- hsa-miR-376a-5p
- hsa-miR-34a-5p
- hsa-miR-7-5p
- hsa-miR-106b-5p

microRNA set: GO0006164 purine nucleotide biosynthetic process
